Organism: Homo sapiens
Source: DIANA-TarBase v9

Targets supported by HITS-CLIP (10):
- TSLIG3B (tRNA splicing ligase complex subunit 3B)
- AP2A2 (adaptor related protein complex 2 subunit alpha 2)
- MTERF3 (mitochondrial transcription termination factor 3)
- CIT (citron rho-interacting serine/threonine kinase)
- ABCA2 (ATP binding cassette subfamily A member 2)
- PSD3 (pleckstrin and Sec7 domain containing 3)
- ISCU (iron-sulfur cluster assembly enzyme)
- GLYR1 (glyoxylate reductase 1 homolog)
- AKIRIN2 (akirin 2)
- SNRNP200 (small nuclear ribonucleoprotein U5 subunit 200)

microRNA: hsa-miR-3124-5p
